Relations of Homo sapiens TXNDC9 in MSigDB transcription factor motif sets, through Pathway Commons

TXNDC9 has its expression controlled by NRF1.